Organism: Mus musculus
Source: miEAA, GO Annotations indirect mature

microRNAs (25):
- mmu-miR-3473c
- mmu-miR-146b-5p
- mmu-miR-9-5p
- mmu-miR-466k
- mmu-miR-204-5p
- mmu-miR-466f
- mmu-miR-195a-5p
- mmu-miR-466i-5p
- mmu-miR-99a-5p
- mmu-miR-466d-5p
- mmu-miR-200a-3p
- mmu-miR-34a-5p
- mmu-miR-362-3p
- mmu-miR-217-5p
- mmu-miR-22-3p
- mmu-miR-7b-5p
- mmu-miR-199a-5p
- mmu-miR-329-3p
- mmu-miR-1934-5p
- mmu-miR-138-5p
- mmu-miR-125b-5p
- mmu-miR-324-3p
- mmu-miR-29b-3p
- mmu-miR-1199-5p
- mmu-miR-466l-5p

microRNA set: rDNA heterochromatin formation (GO:0000183)
